Gene set: fatty acid transmembrane transport
Species: Homo sapiens
Database: Harmonizome dataset GO Biological Process Annotations 2025
Description: The directed movement of fatty acid across a membrane. (Gene Ontology, GO_1902001)
Link: http://amigo.geneontology.org/amigo/term/GO:1902001
Set type: biological process
Association: gene-biological process associations from curated gene annotations
Measurement: association by literature curation

Genes (12):
- SLC27A1 (solute carrier family 27 member 1)
- CPT1B (carnitine palmitoyltransferase 1B)
- CD36 (CD36 molecule (CD36 blood group))
- CPT1A (carnitine palmitoyltransferase 1A)
- ABCD4 (ATP binding cassette subfamily D member 4)
- ABCD1 (ATP binding cassette subfamily D member 1)
- ABCD3 (ATP binding cassette subfamily D member 3)
- SLC22A9 (solute carrier family 22 member 9)
- CPT2 (carnitine palmitoyltransferase 2)
- SLC25A20 (solute carrier family 25 member 20)
- SLC2A1 (solute carrier family 2 member 1)
- ABCD2 (ATP binding cassette subfamily D member 2)
